Set: PMC8660849-41598 2021 3027 MOESM13 ESM.xlsx-Up common-Supplementary Table 2 Differentially Expressed Genes In STAD Subtypes
Species: Homo sapiens
Database: Enrichr library Rummagene signatures
Study: PMC8660849
Set type: gene sets mined from supplementary tables of open-access papers
Resource: https://rummagene.com/

Labelled up (852):
GRM2, C2, LINGO1, RBL1, APOBEC3H, GPATCH4, FOXH1, LIMK1, ITGA2, STRA6, MLEC, EMILIN2, LBX2, PLA2G7, SHCBP1, FCER1G, SSX2, FAM91A1, CEMIP2, HELLS, SFRP4, MAGEA10, SLC12A8, PPAT, DNAJC5B,
PLXNA1, CGB2, NCAPG2, TNFRSF10A, EGFL6, SSX2B, KLRC2, CCDC198, OAS3, IFITM3, MEX3A, SLCO1B7, FNDC3B, CENPU, MFSD12, SAA2, ATP13A3, ICAM1, RTN4RL2, ADCY3, MMP3, MCM4, DRAM1, MUC16, CHML,
UBD, CGB7, ARHGEF38, CGB5, BGN, CFAP47, RBM12B, NXF3, FOXD4L5, SSX6P, FCGR3B, CENPP, CCNF, CDH24, LHB, MAGEA1, SLC52A1, FOXS1, IBSP, MSH2, PLK1, ZNF280C, CPNE7, FBXO43, TRIM59,
PRR11, TMEM52B, ADGRE2, TNNI3, COMP, ZNF267, MFSD2B, PAQR4, IGFL2, CENPI, FANCD2, CSF2, RFX8, CBFB, AUNIP, DPY19L1, ANGPT2, E2F7, CPXM1, SAMD12, MYO7A, CDKN3, DSCC1, VAV2, OSM,
COL22A1, GDF15, NCEH1, CGB1, SALL4, TP53I11, IL2RA, CDK6, APOC1, MSR1, ADAMTS12, NDC1, HASPIN, ANAPC1, SLC7A6, RNF213, ADAM22, SLC9A5, ORC1, GPR84, ATAD3B, WDR62, RCN1, FCHO1, IL23A,
CEP135, SLFN13, MTHFD2, BRCA1, SLC38A6, MTFR2, PIK3AP1, IGFL3, SLCO1B1, TESMIN, ARHGAP11A, PIF1, C4A, CDCA7, ARL9, KIF18B, ORC6, TNFSF9, PRR5L, P4HA3, APOBEC3G, FPR3, SMTNL1, PMFBP1, NPL,
HAGHL, OSBPL10, SLC6A14, PARP9, CCL3, CHD7, BAMBI, XIRP1, MMP11, HOXC11, NEB, MICA, PPM1N, MDM2, SDS, SGO2, SLC5A6, PKD2L1, KIF20B, XAF1, DNMT3B, ELOVL3, SERPINH1, CFAP44, URB2,
BRIP1, UAP1L1, UBE2T, F2R, IFITM2, OAS2, EPHB2, MS4A14, BICD1, QTGAL, SSX4, RNFT2, ADAT2, C4B, EZH2, PRKDC, PUS7, FHOD1, CHST1, ZNF697, SINHCAF, SIRPG, ESF1, VRTN, INHBA,
FGFR4, MAGEA12, PIMREG, OSCAR, RFC3, TROAP, NCAPG, TRIB3, COL5A3, TIMELESS, TARBP1, CENPO, PGGHG, ERCC6L, GXYLT1, TREM2, CDH3, BAAT, DNAAF3, WDHD1, CDCA8, DLL4, ZNF91, TDRD6, PLA2G15,
RNF207, SYNDIG1, LRFN4, KNOP1, MCM2, ACBD7, TFEC, STK31, LRP8, ATAD2, SPRY4, STAT1, P2RY6, LILRB5, GDPD5, MYO1B, WDR4, DNASE2B, TGIF1, DIAPH3, FAM111A, CACNA1D, MAGEA6, PIWIL4, MYB,
RIF1, CELSR3, NDC80, CD300LF, SPAG5, CXCL11, LIPG, POLR1B, FCGR2A, CASK, CCL3L3, PLK4, SEMA5B, DDIAS, TBX15, GPRC5A, IFI30, FAP, ARHGAP39, KIF26B, FOXP3, PARP14, HSP90AA1, DKC1, ENC1,
HMGA2, RNASE2, IGF2BP2, RECQL4, PLAU, GCM1, HTR1F, ITGAD, IL11, SOX4, CHST4, FCGR3A, AKAP5, CDC25B, SLFN11, SLC6A6, IL17RB, AP3M2, SAMD3, RUMY3, CDC7, VMO1, PDGFRB, SULF1, TEDC2,
C4B_2, PTPRJ, CLDN2, ANKRD13B, DCBLD1, QSOX2, CEP72, KIF20A, JRKL, SSX1, CEP55, IDO1, RAD54L, SKA1, CXCL16, RELT, MMP14, POLD3, PBK, IFI44L, CCDC34, DCLK3, CATSPERQ, CSPP1, PILRB,
PACC1, FAM186A, DTX3L, PGM2L1, DDX21, PRC1, PGF, EPHB4, BRCA2, LHX2, SH3KBP1, LGR5, ASPM, CKAP2, EML4, SSX8P, TNFRSF10C, CKAP2L, MAGEA2B, CDH11, CXCL3, LILRA4, NOX4, TGS1, MAGEA11,
GINS1, RTEL1, LILRA3, PTPRO, MAGEA9, TNFRSF10B, CGB8, SOX9, FRMD5, MTHFD1L, SGO1, LBP, GAL3ST2, DMBX1, ZNF281, ANLN, SSX3, STEAP1B, MDFI, FOXD4L1, HAVCR1, C4BPA, TYMS, GTPBP4, TACC3,
CBX2, HELZ2, NOC3L, UCN, ECT2, APOBEC3D, GJB4, FANCA, CHRNA5, NUSAP1, AHR, TYMP, CHRNA1, KLRC4, RFWD3, MCM10, FNDC1, GRM8, NUDCD1, MARCKSL1, NUP155, HSPD1, SLC30A7, IGF2BP3, OLFML2B,
CENPK, NUP107, PKMYT1, OBI1, MIS18BP1, QTRT2, ZRANB3, F2RL2, IGSF6, CCNJ, ITGAX, FOXM1, MET, DCSTAMP, POLD1, FAT1, LILRA1, TNIP3, DLEU7, NOP2, SLC11A1, TNFSF11, POMK, ETV4, LY6E,
ATAD5, CLEC5A, COL5A2, DNAH2, XRCC2, MMP7, ZGRF1, SSX7, EEIG2, WNT8B, GABRP, BUB1B, TNFRSF10D, CHIT1, CDCA2, COL4A1, MAD2L1, HSPH1, ITGA11, UTS2, ADAT1, LEMD1, POLE2, IL18BP, BLM,
OSMR, PLEKHG4, UHRF1, PMCH, TMPRSS5, CORIN, CHEK1, NUF2, AGBL2, CCDC18, CXCL9, KRABD5, MMP8, MAGEA3, COL1A1, KIF14, DOC2A, MYBL2, HMGB3, SSX9P, PPM1H, TONSL, CATSPERB, ADAMTS7, ADAM12,
HSD3B7, IMPG1, TTYH3, LRRC15, RAD54B, CFAP43, COL3A1, OSBPL3, NAT10, ALPG, PDE7A, FOXD2, KIF18A, TBC1D31, SLAMF8, KCNAB3, SLC38A7, PASK, HOXB9, CD276, ZNF367, BTBD16, HOXC13, RPGRIP1L, GEN1,
LILRA6, ATP2A1, PKDCC, HPDL, PARPBP, ACTBL2, SPOCD1, EVA1A, FOXD4L6, ZNF208, MELK, SPARC, TIMP1, HK3, CASP2, RHEBL1, SIRPB1, EME1, ZWILCH, CLDN16, POP1, ZNF239, DNA2, RNASE3, MELTF,
MMP10, NLRC5, PRKCG, NHS, DBF4, GABRD, BMP8B, CXCL1, BBC3, PLXNA3, HAPLN3, KIF24, LAMC2, SP8, HOXC9, CLDN14, HSP90AA4P, STRIP2, PABPC1L, SPATA32, ADAMTS2, NUP62CL, COL10A1, CIT, DLGAP5,
FMO1, CD84, CGB3, ADAMTS14, TPX2, DEPDC1B, LAMP3, TRIB2, CLSPN, PLPPR4, POGLUT2, SNX10, KIF11, CENPE, STEAP1, E2F3, TMEM132A, RAD51, HEATR1, ZNF880, GBP5, CILP2, FANCI, NOP58, DPF1,
CLDN1, DNAH5, TRIP13, HOXC6, SLC35E4, RBM28, CHI3L1, TLR2, BIRC7, MKI67, MCM8, HOXC8, UTP20, GAD1, KPNA2, TMTC4, KIF4B, SPP1, MFAP2, NOX1, RHPN1, FOXD4, CD80, SH2D2A, TMC7,
DHX37, ATP6V0D2, STIL, CEP152, PRR7, PABIR2, THY1, OLR1, IL13RA2, TOP2A, ZNF469, NOXO1, DEPDC1, COL5A1, COLGALT1, ATP11A, SIX4, LIF, HMMR, FMNL2, BMP1, STAC3, MICB, C2CD4A, RPL36A,
CCL3L1, MSH5, EXOC3L1, CTHRC1, SLC12A7, ALG11, MMP1, RUMY2, C1QTNF6, BUB1, IL4I1, CAD, TCOF1, UBFD1, ATR, KIF23, TNFSF4, MTBP, TNFAIP2, HOXC10, SMS, SIX1, FAM81A, CCDC14, CENPF,
KIF15, CDK1, NCAPH, CXCL10, MATN3, LMNB1, HTRA4, ZMYND15, SPDL1, OGT, PBX4, MMP13, CREG2, ABCE1, SEPTIN11, KIF21B, KIF4A, SLC17A9, HAUS6, PRIM2, DDX11L8, KCNJ14, LRGUK, DDX11, PIWIL1,
GINS4, CGAS, RRP12, TOPBP1, SKA3, CCDC150, COL11A1, APOE, IFITM1, CLCN5, APOBEC3B, ZNF878, IER5L, EPYC, HELB, MMP9, SLCO1B3, FERMT1, PRDM12, ANKRD1, CCDC78, DNAJC2, ADGRE5, ARHGAP8, PMEPA1,
APLN, THOC2, IQGAP3, UBE2C, NPSR1, NEIL3, WDR90, AGRN, ALPI, DCAF13, SSX5, HAMP, KIF2C, MSLN, POLQ, ADAM8, CCDC77, DTL, CXCL2, STEAP2, IL24, DCP2, SLC43A3, TGIF2, DDX12P,
SERPINE1, LILRA2, HTR2C, WNT2, CHTF18, VCAN, PMCHL1, ZNF99, MMS22L, MEST, MC1R, NFE2L3, IGFL4, TEAD4, PHF14, PIGW, TSPEAR, SAA1, WRN, STAMBPL1, ERMN, DNMT1, MND1, BMP8A, KIAA1549,
RCC2, CDCA5, RIPK2, MAT1A, AURKA, UTP25, ADAMTS18, ERI1, NCAPD3, AMH, COL8A1, RAD51AP1, ZNF729, NCAPD2, NEK2, ATAD3C, MAGEA9B, DNASE1L2, PTK7, CHSY3, COL1A2, RUNX1, LOX, ZNF107, ACAN,
PMCHL2, KNTC1, CCR8, CCL18, FCGR1BP, MAGEA4, THBS2, PPEF1, MAGEA2, RHBDF2, TNFRSF9, FCGR1A, LILRB1, GPR85, CTRL, P4HA1, RUMY1, SLC52A2, TRPM2, MFHAS1, E2F1, FOXD4L3, CEMIP, GPC2, ELFN2,
FPR2, GORAB, APOBEC3F, PKHD1, HAVCR2, PDCD11, ZNF618, HS3ST2, KNL1, EXO1, ILDR1, FXYD5, MAGEA8, TERT, IKBIP, ANP32E, MORC4, RUMY4, CMTM1, BORA, ATAD3A, ESM1, CIP2A, IFI44, YJEFN3,
ALPP, FANCB, TMEM26, PRAG1, LILRB2, CCL7, NEK5, HJURP, PLOD3, TTK, FOXD4L4, SLC39A10, CEP170, LOXL2, POLR1A, CTSB, GTSE1, SLC4A5, PROSER1, PODXL, CYP27B1, PFAS, P3H1, SH2B3, OTX1,
SSX4B, UBASH3B
